Organism: Mus musculus
Source: Gene Ontology annotations
Aspect: biological process
Evidence codes: IBA biological aspect of ancestor; IDA direct assay; IEA electronic annotation; IMP mutant phenotype

Genes annotated directly (4):
- Ckap2l (cytoskeleton associated protein 2-like): acts upstream of or within, IDA PMID:24260314
- Numbl (numb-like): involved in, IMP PMID:17174898; IEA
- Akna (AT-hook transcription factor): involved in, IDA PMID:30787442; IBA
- Numb (NUMB endocytic adaptor protein): involved in, IMP PMID:17174898; IEA

GO term: neuroblast division in subventricular zone
The division of neuroblasts in the subventricular zone of the forebrain. The interneuron precursors that these cells give rise to include adult olfactory bulb interneurons and migrate tangentially.
Identifier: GO:0021849
Parent terms: is a neuroblast division; part of cell proliferation in forebrain
